ZK-814048
Homo sapiens, Probes & Drugs

Targets (4):
- ELANE (elastase, neutrophil expressed): biochemical pActivity 5.0
- F10 (coagulation factor X): biochemical pActivity 9.68
- F2 (coagulation factor II, thrombin): biochemical pActivity 5.43
- KLKB1 (kallikrein B1): biochemical pActivity 6.0
